Term: ICD10:Q81
Species: Homo sapiens
Database: DISEASES (Jensen lab), knowledge channel; confidence from 1 to 5

Genes annotated directly: confidence 5, MedlinePlus | confidence 4, UniProtKB-KW (10):
COL17A1, COL7A1, ITGA6, ITGB4, KRT14, KRT5, LAMA3, LAMB3, LAMC2, PLEC

Genes annotated directly: confidence 4, UniProtKB-KW (6):
- EXPH5 (exophilin 5)
- DST (dystonin)
- KLHL24 (kelch like family member 24)
- DSP (desmoplakin)
- CD151 (CD151 molecule (Raph blood group))
- ITGA3 (integrin subunit alpha 3)
